acetyl-CoA carboxylase activity
Escherichia coli K-12, Gene Ontology annotations

Catalysis of the reaction: ATP + acetyl-CoA + HCO3- = ADP + phosphate + malonyl-CoA.

Identifier: GO:0003989
Parent terms: is a CoA carboxylase activity
Aspect: molecular function
Evidence codes: IBA biological aspect of ancestor; IDA direct assay; IEA electronic annotation; IMP mutant phenotype

Genes annotated directly (4):
- accA (acetyl-CoA carboxyltransferase subunit alpha): enables, IEA
- accB (biotin carboxyl carrier protein): enables, IMP PMID:10893421; IEA; IBA
- accC (biotin carboxylase): enables, IBA
- accD (acetyl-CoA carboxyltransferase subunit beta): enables, IDA PMID:10893421; IEA

Complexes and other annotated entities (1):
- Acetyl-CoA carboxylase complex: enables, IDA PMID:15066985
